Gene list: rab38
Organism: Homo sapiens
Source: Harmonizome dataset GeneRIF Biological Term Annotations
Set type: biological term
Association: gene-biological term associations from literature-supported statements describing functions of genes
Measurement: association by literature curation
RAB38, member RAS oncogene family.  (NCBI Entrez Gene Database, 23682)

Genes (8):
RAB38 MYO5C ANKRD27 TBCE RAB32 MIR124-1 DUSP12 NEWENTRY
